Gene list: Theca Interna cell:Ovarian Follicle
Species: Homo sapiens
Database: Enrichr library CellMarker Augmented 2021
Set type: marker genes of a cell type
Resource: http://biocc.hrbmu.edu.cn/CellMarker/

Genes (104):
- A2M (alpha-2-macroglobulin)
- ABCA8 (ATP binding cassette subfamily A member 8)
- ABI3BP (ABI family member 3 binding protein)
- ACTA2 (actin alpha 2, smooth muscle)
- ACVRL1 (activin A receptor like type 1)
- ADAM33 (ADAM metallopeptidase domain 33)
- ADAMTS2 (ADAM metallopeptidase with thrombospondin type 1 motif 2)
- ADAMTS5 (ADAM metallopeptidase with thrombospondin type 1 motif 5)
- ADGRF5 (adhesion G protein-coupled receptor F5)
- ADGRL4 (adhesion G protein-coupled receptor L4)
- ADH1B (alcohol dehydrogenase 1B (class I), beta polypeptide)
- AEBP1 (AE binding protein 1)
- ANGPTL1 (angiopoietin like 1)
- ANGPTL2 (angiopoietin like 2)
- AQP1 (aquaporin 1 (Colton blood group))
- ARHGEF15 (Rho guanine nucleotide exchange factor 15)
- ASPN (asporin)
- BGN (biglycan)
- BHMT2 (betaine--homocysteine S-methyltransferase 2)
- C1QTNF5 (C1q and TNF related 5)
- C1QTNF7 (C1q and TNF related 7)
- C1R (complement C1r)
- C1S (complement C1s)
- C7 (complement C7)
- CCL14 (C-C motif chemokine ligand 14)
- CCL21 (C-C motif chemokine ligand 21)
- CD248 (CD248 molecule)
- CD34 (CD34 molecule)
- CDH5 (cadherin 5)
- CILP (cartilage intermediate layer protein)
- CLEC14A (C-type lectin domain containing 14A)
- CLEC3B (C-type lectin domain family 3 member B)
- COL14A1 (collagen type XIV alpha 1 chain)
- COL15A1 (collagen type XV alpha 1 chain)
- COL1A2 (collagen type I alpha 2 chain)
- COL3A1 (collagen type III alpha 1 chain)
- COL6A3 (collagen type VI alpha 3 chain)
- COX4I2 (cytochrome c oxidase subunit 4I2)
- COX7A1 (cytochrome c oxidase subunit 7A1)
- CPXM2 (carboxypeptidase X, M14 family member 2)
- CRYAB (crystallin alpha B)
- CXCL12 (C-X-C motif chemokine ligand 12)
- CYP17A1 (cytochrome P450 family 17 subfamily A member 1)
- DAAM2 (dishevelled associated activator of morphogenesis 2)
- DCN (decorin)
- DPT (dermatopontin)
- ECM2 (extracellular matrix protein 2)
- ELN (elastin)
- EMCN (endomucin)
- FBLN5 (fibulin 5)
- FHL5 (four and a half LIM domains 5)
- FIBIN (fin bud initiation factor homolog)
- FMO2 (flavin containing dimethylaniline monoxygenase 2)
- FMOD (fibromodulin)
- FNDC1 (fibronectin type III domain containing 1)
- GALNT15 (polypeptide N-acetylgalactosaminyltransferase 15)
- GJA4 (gap junction protein alpha 4)
- HSPB6 (heat shock protein family B (small) member 6)
- IGF1 (insulin like growth factor 1)
- ISLR (immunoglobulin superfamily containing leucine rich repeat)
- ITGA8 (integrin subunit alpha 8)
- ITIH5 (inter-alpha-trypsin inhibitor heavy chain 5)
- JAM2 (junctional adhesion molecule 2)
- LAMA2 (laminin subunit alpha 2)
- LAMA4 (laminin subunit alpha 4)
- LDB2 (LIM domain binding 2)
- LMOD1 (leiomodin 1)
- LUM (lumican)
- LYVE1 (lymphatic vessel endothelial hyaluronan receptor 1)
- MASP1 (MBL associated serine protease 1)
- MEDAG (mesenteric estrogen dependent adipogenesis)
- MEOX2 (mesenchyme homeobox 2)
- MFAP4 (microfibril associated protein 4)
- MGP (matrix Gla protein)
- MXRA5 (matrix remodeling associated 5)
- MYH11 (myosin heavy chain 11)
- MYOC (myocilin)
- OGN (osteoglycin)
- OLFML1 (olfactomedin like 1)
- OMD (osteomodulin)
- PDGFRA (platelet derived growth factor receptor alpha)
- PDGFRB (platelet derived growth factor receptor beta)
- PLN (phospholamban)
- PODN (podocan)
- POSTN (periostin)
- PRELP (proline and arginine rich end leucine rich repeat protein)
- PRRX1 (paired related homeobox 1)
- PTGIS (prostaglandin I2 synthase)
- RAMP2 (receptor activity modifying protein 2)
- RAMP3 (receptor activity modifying protein 3)
- RASL12 (RAS like family 12)
- RHOJ (ras homolog family member J)
- RUNX1T1 (RUNX1 partner transcriptional co-repressor 1)
- SERPINF1 (serpin family F member 1)
- SERPING1 (serpin family G member 1)
- SFRP4 (secreted frizzled related protein 4)
- SGCD (sarcoglycan delta)
- SLIT3 (slit guidance ligand 3)
- SPARCL1 (SPARC like 1)
- SYNPO2 (synaptopodin 2)
- TEK (TEK receptor tyrosine kinase)
- TNS1 (tensin 1)
- VCAM1 (vascular cell adhesion molecule 1)
- VSTM4 (V-set and transmembrane domain containing 4)
